# decreased peptide-serine-N-acetyltransferase activity

Organism: Schizosaccharomyces pombe
Source: PomBase single-locus phenotype annotations

A molecular function phenotype in which the observed rate of peptide-serine-N-acetyltransferase activity is decreased.

Genes whose perturbation gives this phenotype (2):
- naa10 (NatA N-acetyltransferase complex catalytic subunit Naa10): naa10-L22A (amino_acid_mutation, Not assayed or wild type, Enzyme assay data) PMID:23912279; naa10-K59A (amino_acid_mutation, Not assayed or wild type, Enzyme assay data) PMID:23912279; naa10-H20A (amino_acid_mutation, Not assayed or wild type, Enzyme assay data) PMID:23912279; 15 more
- naa15 (NatA N-acetyltransferase complex regulatory subunit Naa15): naa15-F533A (amino_acid_mutation, Not assayed or wild type, Enzyme assay data) PMID:23912279; naa15-F474A (amino_acid_mutation, Not assayed or wild type, Enzyme assay data) PMID:23912279; naa15-D532A (amino_acid_mutation, Not assayed or wild type, Enzyme assay data) PMID:23912279; 1 more

Identifier: FYPO:0002667
Synonyms: reduced peptide-serine-N-acetyltransferase activity
Parent terms: is a decreased catalytic activity; is a abnormal peptide-serine-N-acetyltransferase activity
